Organism: Homo sapiens
Source: miEAA, miRTarBase mature

microRNAs (2):
hsa-miR-769-5p, hsa-miR-16-5p

microRNA set: ATF7
